Organism: Rattus norvegicus
Source: Rat Genome Database disease ontology annotations
Evidence codes: ISO sequence orthology

Genes annotated directly (4):
- Tbc1d20 (TBC1 domain family, member 20): ISO from CTD
- Rab3gap2 (RAB3 GTPase activating non-catalytic protein subunit 2): ISO from CTD
- Rab3gap1 (RAB3 GTPase activating protein catalytic subunit 1): ISO from CTD; ISO from ClinVar PMID:35196747
- Rab18 (RAB18, member RAS oncogene family): ISO from CTD

Disease: Warburg micro syndrome
A syndrome characterized by severe intellectual disability, microcephaly, congenital cataract, microcornea, microphthalmia, agenesis or hypoplasia of the corpus callosum and hypogenitalism.
Identifier: DOID:0060237
Synonyms: micro syndrome; polyneuropathy, ocular abnormalities and neuronal vacuolation; WARBM; Warburg Sjo Fledelius syndrome
Parent terms: is a autosomal recessive disease; is a intellectual disability; is a microcephaly; is a hypogonadism; is a syndrome; is a optic atrophy; is a cataract; is a Multiple Abnormalities
Child terms with annotated genes: Warburg micro syndrome 1 (1); Warburg micro syndrome 2 (1); Warburg micro syndrome 3 (1); Warburg micro syndrome 4 (1)
